Compound: Mehp
Species: Homo sapiens
Database: DSigDB
Evidence: PubChem bioassay activity

Targets (5):
- NR1I2 (nuclear receptor subfamily 1 group I member 2): Potency 14.1254 uM
- PPARD (peroxisome proliferator activated receptor delta): Potency 49.8542 uM
- NFE2L2 (NFE2 like bZIP transcription factor 2): Potency 54.4827 uM
- PPARG (peroxisome proliferator activated receptor gamma): Ratio Potency (uM) 3.34333 uM; Potency 14.1254 uM
- NR3C1 (nuclear receptor subfamily 3 group C member 1): Potency 39.6006 uM
